GO term: endoplasmic reticulum-endosome membrane contact site
Species: Xenopus tropicalis
Database: Gene Ontology annotations
Description: A contact site between the endoplasmic reticulum membrane and the endosome membrane.
Identifier: GO:0140284
Synonyms: ER-endosome membrane contact site
Parent terms: is a endoplasmic reticulum-endolysosomal membrane contact site
Aspect: cellular component
Evidence codes: IBA biological aspect of ancestor

Genes annotated directly (3):
- mospd2 (motile sperm domain containing 2): is active in, IBA
- stard3 (StAR related lipid transfer domain containing 3): is active in, IBA
- stard3nl (STARD3 N-terminal like): is active in, IBA
